cortical actin cytoskeleton
Candida albicans SC5314, Gene Ontology annotations

The portion of the actin cytoskeleton, comprising filamentous actin and associated proteins, that lies just beneath the plasma membrane.

Identifier: GO:0030864
Parent terms: is a cortical cytoskeleton; part of actin cytoskeleton
Child terms with annotated genes: actomyosin contractile ring (30); actin cortical patch (27)
Aspect: cellular component
Evidence codes: IBA biological aspect of ancestor; IDA direct assay

Genes annotated directly (1):
- ACT1 (actin): located in, IDA PMID:3540192

Genes annotated directly: is active in, IBA (6):
- ABP1 (Abp1p)
- CAALFM_C401950WA (F-actin-capping protein subunit beta)
- CAALFM_C600660CA (uncharacterized protein)
- CAALFM_CR03520CA (uncharacterized protein)
- SLA2 (Sla2p)
- SSU81 (osmosensor)

Further genes annotated to more specific terms (48):
ARC15, ARC18, ARP2, ARP3, BMH1, BNI1, BNR1, CAALFM_C106700WA, CAALFM_C108840WA, CAALFM_C204850CA, CAALFM_C207640WA, CAALFM_C209710CA, CAALFM_C301510WA, CAALFM_CR00600CA, CAALFM_CR01180WA, CDC10, CDC12, CDC14, CDC3, CDC42, CHC1, CLC1, CMP1, COF1, CRN1,
CST20, DBF2, DNM1, ENT2, GSC1, HOF1, INT1, IQG1, MLC1, MYO1, MYO2, MYO5, RGA2, RGD1, RVS161, RVS162, RVS167, SAC6, SEC8, SPA2, TPD3, TPM2, WAL1
